Gene list: PMC3853418-1756-8935-6-34-S2.pdf-3-ZSCAN12 ZSCAN12
Species: Homo sapiens
Database: Enrichr library Rummagene transcription factors
Study: PMC3853418
Set type: gene sets mined from supplementary tables of open-access papers
Resource: https://rummagene.com/

Genes (44):
- BPNT2 (3'(2'), 5'-bisphosphate nucleotidase 2)
- NUP58 (nucleoporin 58)
- COX16 (cytochrome c oxidase assembly factor COX16)
- PMPCB (peptidase, mitochondrial processing subunit beta)
- ANKRD13B (ankyrin repeat domain 13B)
- RNF32 (ring finger protein 32)
- QTRT2 (queuine tRNA-ribosyltransferase accessory subunit 2)
- RSAD1 (radical S-adenosyl methionine domain containing 1)
- UNC119 (unc-119 lipid binding chaperone)
- ALG5 (ALG5 dolichyl-phosphate beta-glucosyltransferase)
- AKIP1 (A-kinase interacting protein 1)
- NDUFS8 (NADH:ubiquinone oxidoreductase core subunit S8)
- HM13 (histocompatibility minor 13)
- TFB1M (transcription factor B1, mitochondrial)
- USP8 (ubiquitin specific peptidase 8)
- FBXO24 (F-box protein 24)
- SLC3A2 (solute carrier family 3 member 2)
- TASP1 (taspase 1)
- MPHOSPH6 (M-phase phosphoprotein 6)
- TPK1 (thiamin pyrophosphokinase 1)
- STX18 (syntaxin 18)
- CHCHD5 (coiled-coil-helix-coiled-coil-helix domain containing 5)
- KIF24 (kinesin family member 24)
- NBN (nibrin)
- TUBD1 (tubulin delta 1)
- SPAG8 (sperm associated antigen 8)
- GTF2H1 (general transcription factor IIH subunit 1)
- SSR1 (signal sequence receptor subunit 1)
- SLC46A3 (solute carrier family 46 member 3)
- MTRES1 (mitochondrial transcription rescue factor 1)
- HSF2 (heat shock transcription factor 2)
- MYO5A (myosin VA)
- TMEM143 (transmembrane protein 143)
- GOPC (golgi associated PDZ and coiled-coil motif containing)
- HOXB13 (homeobox B13)
- ANKEF1 (ankyrin repeat and EF-hand domain containing 1)
- POLR1H (RNA polymerase I subunit H)
- DCLRE1C (DNA cross-link repair 1C)
- PNPLA2 (patatin like domain 2, triacylglycerol lipase)
- KPNA3 (karyopherin subunit alpha 3)
- TRIM21 (tripartite motif containing 21)
- BRMS1 (BRMS1 transcriptional repressor and anoikis regulator)
- GJC1 (gap junction protein gamma 1)
- PROCA1 (protein interacting with cyclin A1)
